# lipase activity (GO:0016298)

Organism: Caenorhabditis elegans
Source: WormEnrichr library GO Molecular Function 2018
Set type: genes annotated to a Gene Ontology molecular function

Genes (25):
- Y40B10A.9 (Lipase_GDSL domain-containing protein;Phospholipase B1, membrane-associated)
- D1054.1 (PNPLA domain-containing protein)
- ipla-1 (Intracellular phospholipase A1)
- abhd-3.1 (AB hydrolase-1 domain-containing protein)
- F13H8.11 (Lipase_GDSL domain-containing protein)
- lipl-6 (Partial AB-hydrolase lipase domain-containing protein)
- lipl-1 (Lipase lipl-1)
- lipl-7 (Lipase)
- abhd-3.2 (AB hydrolase-1 domain-containing protein;Protein abhd-3.2)
- fil-1 (Lipase)
- Y73B6BL.37 (Lipase_GDSL domain-containing protein)
- W02B12.1 (Lipase_GDSL domain-containing protein)
- F36A2.9 (Lipase_GDSL domain-containing protein;SGNH_hydro domain-containing protein)
- lipl-8 (Lipase)
- Y65B4BR.1 (Lipase_GDSL domain-containing protein)
- lipl-3 (Lipase lipl-3)
- lipl-4 (Lipase lipl-4)
- R07B7.9 (Lipase_GDSL domain-containing protein)
- T19D7.7 (Lipase_GDSL domain-containing protein)
- R07B7.8 (Lipase_GDSL domain-containing protein)
- lipl-2 (Lipase)
- lipl-5 (Lipase lipl-5)
- atgl-1 (PNPLA domain-containing protein;Patatin-like phospholipase domain-containing protein atgl-1)
- F09C8.1 (Triacylglycerol lipase)
- B0524.2 (PNPLA domain-containing protein)
